Organism: Homo sapiens
Source: ChEA3 tissue library, other lower GI
Content: genes co-expressed with the factor in samples of this tissue

Co-expressed genes (300):
RP11-449H3.1, HEMK2, SUCLG2P4, NOP56P3, RP11-173A6.2, CCDC158, SLC25A14P1, RPL35P8, THAP5P1, EXOG, EEF1A1P31, RP13-228J13.6, RP11-161H23.10, AL590762.11, RP11-384B12.3, RGR, NDUFB4P8, POM121L10P, RPL21P103, PIGF, SRD5A1P1, ABITRAM, RP11-673E1.3, RPS7P4, AC007790.4,
AC003002.4, RPAP3, BP-2171C21.4, RPL7P56, COX6B1P4, RGS17P1, PRDM6, MLF1, DNAI4, CTD-2510F5.6, PURG, AASDH, MTNAP1, TEX10, ZNF280C, CHST8, HMGB1P27, DRGX, HYLS1, PSMG1, LIPT1, SOX5, DUS4L, PPHLN1, TMSB15B,
EXOC1, STEAP1B, MTND4P26, KLHDC1, WDR43, PLA2G7, RPL15P20, SYCP2L, RPGRIP1L, POC5, ZNF66, LPAR6, DNAJC24, EFCAB8, CNTLN, ZNF143, CEP290, RP11-382N13.1, ZC2HC1A, DAAM1, KRABD1, CORIN, ZNF786, EIF4BP6, NXNL2,
NAA15, HTR1E, CNOT2, ZNF606, NDUFB4P11, CLEC4C, CMC1, ZNF132, PPIL4, RSF1, RP11-313M3.1, TSLIG2, TAF4B, KIAA1143, KRR1, CFAP36, DPY19L1P1, ZNF781, REDIC1, NME9, ZNF226, MYLK2, PIN4P1, CCDC144CP, ZNF680,
RIC8B, RPL23AP49, RAB39B, ZNF93, ZSCAN23, SASS6, ATPSCKMT, KIFAP3, RP11-52B19.1, CFL1P1, ATG12, BTBD8, NPM1P21, SYT3, C11orf65, NOC3L, RP11-497H16.8, TMEM218, DNAJB7, RSPH6A, TAF12, SPAG16, CCDC7, RP11-820K3.2, ZNF239,
PIBF1, FRRS1, SLC24A1, CEP83, HERC6, IMMP2L, ZNF626, STARD3NL, ZNF433, EID3, KCNAB1, NOL8, ZNF225, SPEF2, GON7, CTC-232H10.1, BMPR1B, ANKRD26, U2SURP, PMS1, ZNF737, TRIM13, CTD-3035D6.1, NPHP1, COIL,
ZBED11, ZNF658, BBIP1, KATNAL2, CEP128, DIRAS1, CEP135, BEND6, ZNF252P, NAALAD2, PSMG2, ACSS3, SPATA6, BBX, TTC8, MAP9, RMND1, XPA, RABL3, POLR3F, RAD18, ZNF559-ZNF177, ITGB3BP, PCDHB5, ZDHHC15,
GLRB, ZXDA, ZKSCAN4, RP11-20O24.1, MTF2, SLF2, TEX35, ARL14EP, PCDHA13, SRFBP1, TRMT10C, SLC25A14, CDC40, DNAJC27, CDC37L1, RBMS2P1, WDR5B, SPATA7, ZNF717, ARL6IP6, NFXL1, ZNF138, TSEN15, ATP5PDP2, C8orf44-SGK3,
PRR3, PIGM, SNAI1, ACTR6, TCEA1, ZNF100, ARL6, CTD-2062A1.2, RAD54B, AL356053.1, RGS22, RP11-64D22.1, TRMT5, C12orf76, SLC39A10, DBT, PCDHB12, DYNC2LI1, TPRKB, SENP7, GS1-124K5.10, TTC3P1, EEF1AKMT2, NDUFAF6, NEK1,
MLANA, NEK11, GORAB, PRELID3A, GCSAML, SCN5A, ZNF726, CCNE1, ING3, KCNV2, VCPKMT, ZNF684, ATG4A, PTCD2, MAGOHB, MBIP, RIOK1, RPL23AP77, EXOSC9, MTRNR2L12, GGNBP1, NKX3-1, UTP15, ARL9, PRTFDC1,
MACROD2, TTC41P, AL592183.1, RP11-480N24.4, BRMS1L, FGF12, ZNF271P, ZNF429, RLIG1, SYCP2, CATSPERT, ATG14, DDX43, USP44, ZFAND1, TM2D1, WDSUB1, DCAF13, KRABD4, CHORDC1, ALG11, PIGB, ASB4, RBM48, BMS1P22,
CNKSR2, CETN3, GLMN, SIKE1, CCDC171, RNF180, TGS1, DHX36, TGDS, CNOT4, EID2, CRIPT, MED20, TSNAX, CDKL3, ZNF18, MRPL19, VTCN1, HSF2, POLR3G, FRMD4B, ZNF721, KCTD1, ZNF559, RORB

Transcription factor: ZNF565 (zinc finger protein 565)
